MCUB (Homo sapiens): relations recorded in MSigDB transcription factor motif sets

MCUB has its expression controlled by FOXJ2; FOXO4; IRF8; LEF1; SPZ1.